# Osteoclast Bone Mouse

Organism: Mus musculus
Source: Enrichr library CellMarker 2024
Set type: marker genes of a cell type
Resource: http://bio-bigdata.hrbmu.edu.cn/CellMarker/

Genes (9):
- Spp1 (secreted phosphoprotein 1)
- Atp6v1b1 (ATPase, H+ transporting, lysosomal V1 subunit B1)
- Ocstamp (osteoclast stimulatory transmembrane protein)
- Ctsk (cathepsin K)
- Dcstamp (dendrocyte expressed seven transmembrane protein)
- Atp6v0d2 (ATPase, H+ transporting, lysosomal V0 subunit D2)
- Ssr4 (signal sequence receptor, delta)
- Runx2 (runt related transcription factor 2)
- Mmp9 (matrix metallopeptidase 9)
